# nuclear chromosome

Organism: Canis lupus familiaris
Source: Gene Ontology annotations
Aspect: cellular component
Evidence codes: IEA electronic annotation; ISS sequence or structural similarity

A chromosome that encodes the nuclear genome and is found in the nucleus of a eukaryotic cell during the cell cycle phases when the nucleus is intact.

Genes annotated directly (5):
- CHD1 (chromodomain helicase DNA binding protein 1): is active in, IEA
- IK (IK cytokine): colocalizes with, IEA
- NCAPD2 (non-SMC condensin I complex subunit D2): colocalizes with, IEA
- TOP1 (DNA topoisomerase I): colocalizes with, IEA
- RAD51 (RAD51 recombinase): located in, ISS; IEA

Genes annotated directly: located in, IEA (11):
- SLX4 (SLX4 structure-specific endonuclease subunit)
- BLM (BLM RecQ like helicase)
- SMARCB1 (SWI/SNF related, matrix associated, actin dependent regulator of chromatin, subfamily b, member 1)
- SPIDR (scaffold protein involved in DNA repair)
- SPO11 (SPO11 initiator of meiotic double strand breaks)
- BAZ1A (bromodomain adjacent to zinc finger domain 1A)
- FIGNL1 (fidgetin like 1)
- SMC2 (structural maintenance of chromosomes 2)
- SETX (senataxin)
- MACROH2A1 (macroH2A.1 histone)
- EXOSC9 (exosome component 9)

Further genes annotated to more specific terms (159):
A0A8I3MEN3, A0A8I3N126, A0A8I3N5Y5, A0A8I3N8N7, A0A8I3NBB6, A0A8I3PDI6, A0A8I3PSC0, A0A8I3S3G2, ACTR5, ACTR6, ACTR8, BAZ1B, BCAS2, BRCA1, BRD8, BRMS1, BRMS1L, C14orf39, CCNB1IP1, CDC45, CDC5L, CDX2, CFDP1, CHMP1A, DHX9,
DMAP1, DMC1, DNMT3L, EP400, ETAA1, FKBP6, GINS1, GINS2, GINS3, GINS4, H2AX, HDAC1, HDAC2, HELB, HLTF, HORMAD1, HORMAD2, HSPA2, HUS1, IHO1, ING1, ING2, ING3, INO80, INO80B,
INO80C, INO80D, INO80E, KASH5, KIFAP3, KMT2E, LOC102152531, LOC119877459, LOC119878901, LRIF1, LRPPRC, LRWD1, MACROH2A2, MCM2, MCM3, MCM6, MCM7, MCRS1, MEI4, MLH1, MMS22L, MUS81, NEK2, NFRKB, NIFK,
NUFIP1, ORC1, ORC2, ORC3, ORC4, ORC5, ORC6, PARP1, PCNA, PHF12, PLK1, PLRG1, POLA1, POLA2, POLD2, POLD3, POLD4, POLE, POLE2, POLE3, POLE4, PRIM1, PRIM2, PSMC3IP, RAD1,
RAD21, RAD21L1, RAD50, RAD51C, RAD9A, REC8, REV1, RNF212, RNF212B, RPA2, RPA3, RRS1, RUVBL1, RUVBL2, SAP130, SETD5, SFR1, SIN3A, SIN3B, SINHCAF, SLC5A8, SLX1A, SMARCAD1, SMARCAL1, SMC1B,
SMC3, SMCHD1, SRCAP, SUN2, SWI5, SYCE1, SYCE1L, SYCE2, SYCE3, SYCP1, SYCP2, SYCP2L, SYN1, TEX11, TEX12, TFPT, TIMELESS, TIPIN, TONSL, TOPBP1, TREX1, TRIM24, TTN, TUBG1, TWNK,
UCHL5, VPS72, WAPL, WDHD1, XPA, XRCC3, YY1, ZNHIT1, ZRANB3

Identifier: GO:0000228
Parent terms: is a chromosome; part of nuclear lumen
Child terms with annotated genes: condensed nuclear chromosome (56); GINS complex (6); Swr1 complex (11); Barr body (4); nuclear origin of replication recognition complex (8); perichromatin fibrils (3); epsilon DNA polymerase complex (4); Ino80 complex (14); Swi5-Sfr1 complex (2); Slx1-Slx4 complex (2); Set3 complex (2); Swi5-Swi2 complex (1); nuclear replication fork (35); Rpd3L-Expanded complex (2); Sin3-type complex (15); CMG complex (10)
